cellular response to alkaline pH
Homo sapiens, Gene Ontology annotations

Any process that results in a change in state or activity of a cell (in terms of movement, secretion, enzyme production, gene expression, etc.) as a result of a pH stimulus with pH > 7. pH is a measure of the acidity or basicity of an aqueous solution.

Identifier: GO:0071469
Synonyms: cellular response to basic pH
Parent terms: is a response to alkaline pH; is a cellular response to pH
Aspect: biological process
Evidence codes: IDA direct assay; IEA electronic annotation; ISS sequence or structural similarity

Genes annotated directly (3):
- ICMT (isoprenylcysteine carboxyl methyltransferase): involved in, IEA
- INSRR (insulin receptor related receptor): involved in, IDA PMID:21641549; IEA
- KCNK4 (potassium two pore domain channel subfamily K member 4): involved in, ISS; IEA
